# reticulum trabeculare

Organism: Homo sapiens
Source: Harmonizome dataset TISSUES Text-mining Tissue Protein Expression Evidence Scores
Set type: tissue
Association: protein-tissue associations from automated text-mining of biomedical literature
Measurement: association by text-mining

A trabeculum of loose fibers found at the iridocorneal angle between the anterior chamber of the eye and the venous sinus of the sclera; the aqueous humor filters through the spaces between the fibers into the sinus and passes into the bloodstream. The reticulum is divided into a corneoscleral part and a uveal part; An area of tissue in the eye located around the base of the cornea, near the ciliary body, and is responsible for draining the aqueous humor from the eye via the anterior chamber. The tissue is spongy and lined by trabeculocytes; it allows fluid to drain into a set of tubes called Schlemm's canal flowing into the blood system. (BRENDA Tissue and Enzyme Source Ontology, BTO_0001605)

Genes (52):
MYOC, GLYR1, HSPA5, CYP1B1, LIPA, GAPDH, GAS1, KERA, MGST1, TGFB2, CRYAB, CDH4, KCNMA1, LOXL1, PMEL, CXCL6, LGALS3BP, FN1, TFG, TMTC1, CTSC, ASNS, POU4F1, TXNL4B, WARS1,
MMP14, ALDH1A1, MMP2, GPX3, EDN1, CCN2, LUM, PIDD1, ATF4, TAGLN, ILK, MMP1, EIF4E, EDNRB, TIMP1, SDC1, BGN, LDHA, VCAN, EIF4EBP1, IGFBP2, KLF4, MGP, SPARC, LCT,
IGF1, CA2
